PMC6770909 F1
Homo sapiens, Enrichr library PFOCR Pathways 2023

Study: PMC6770909
Set type: genes read from a pathway figure of a published paper
Resource: https://pfocr.wikipathways.org/

Genes (9):
- PAX8 (paired box 8)
- PTEN (phosphatase and tensin homolog)
- BRAF (B-Raf proto-oncogene, serine/threonine kinase)
- MTOR (mechanistic target of rapamycin kinase)
- RET (ret proto-oncogene)
- TTF1 (transcription termination factor 1)
- PIGU (phosphatidylinositol glycan anchor biosynthesis class U)
- PTTG1 (PTTG1 regulator of sister chromatid separation, securin)
- TSHR (thyroid stimulating hormone receptor)
